# Oligo_44, allen brain

Organism: Homo sapiens
Source: Human Reference Atlas ASCT+B tables
Organ: allen brain
References: Siletti, Kimberly et al. 2022. "Transcriptomic diversity of cell types across the adult human brain." bioRxiv. https://doi.org/10.1101/2022.10.12.511898; https://doi.org/10.1101/2022.10.12.511898

Gene markers (5):
- ANLN (anillin, actin binding protein)
- CARNS1 (carnosine synthase 1)
- MOBP (myelin associated oligodendrocyte basic protein)
- SLC5A11 (solute carrier family 5 member 11)
- TF (transferrin)

Located in: brain
